# U5 snRNP

Organism: Xenopus laevis
Source: Gene Ontology annotations
Aspect: cellular component
Evidence codes: IEA electronic annotation

A ribonucleoprotein complex that contains small nuclear RNA U5, a heptameric ring of Sm proteins, as well as several proteins that are unique to the U5 snRNP, most of which remain associated with the U5 snRNA both while the U5 snRNP is free or assembled into a series of spliceosomal complexes.

Genes annotated directly: part of, IEA (8):
- cd2bp2.L (CD2 (cytoplasmic tail) binding protein 2 L homeolog)
- cd2bp2.S (CD2 (cytoplasmic tail) binding protein 2 S homeolog)
- snrnp40.L (small nuclear ribonucleoprotein, U5 40kDa subunit L homeolog)
- snrnp40.S (small nuclear ribonucleoprotein, U5 40kDa subunit S homeolog)
- snrpe.L (small nuclear ribonucleoprotein polypeptide E L homeolog)
- snrpe.S (small nuclear ribonucleoprotein polypeptide E S homeolog)
- txnl4a.S (thioredoxin like 4A S homeolog)
- txnl4b.S (thioredoxin like 4B S homeolog)

Identifier: GO:0005682
Synonyms: snRNP U5
Parent terms: is a spliceosomal snRNP complex
